Organism: Mus musculus
Source: Gene Ontology annotations
Aspect: biological process
Evidence codes: IMP mutant phenotype; ISO sequence orthology; ISS sequence or structural similarity

Genes annotated directly (2):
- Gja1 (gap junction protein, alpha 1): acts upstream of or within, IMP PMID:15601660
- Mrtfb (myocardin related transcription factor B): involved in, ISS; ISO

Further genes annotated to more specific terms (24):
- Actn3 (actinin alpha 3)
- Adrb2 (adrenergic receptor, beta 2)
- Bcl2 (B cell leukemia/lymphoma 2)
- Cdon (cell adhesion associated, oncogene regulated)
- Creb1 (cAMP responsive element binding protein 1)
- Ctnnb1 (catenin beta 1)
- Dll1 (delta like canonical Notch ligand 1)
- Erbb3 (erb-b2 receptor tyrosine kinase 3)
- Hmgcr (3-hydroxy-3-methylglutaryl-Coenzyme A reductase)
- Igf2 (insulin-like growth factor 2)
- Lmod3 (leiomodin 3 (fetal))
- Mef2c (myocyte enhancer factor 2C)
- Mir214 (microRNA 214)
- Mtm1 (X-linked myotubular myopathy gene 1)
- Myf5 (myogenic factor 5)
- Myf6 (myogenic factor 6)
- Myod1 (myogenic differentiation 1)
- Myog (myogenin)
- Prkaa1 (protein kinase, AMP-activated, alpha 1 catalytic subunit)
- Rps6kb1 (ribosomal protein S6 kinase B1)
- Shh (sonic hedgehog signaling molecule)
- Shox2 (SHOX homeobox 2)
- Usp2 (ubiquitin specific peptidase 2)
- Wnt3a (WNT family member 3A)

GO term: positive regulation of striated muscle tissue development
Any process that activates or increases the frequency, rate or extent of striated muscle development.
Identifier: GO:0045844
Synonyms: up regulation of striated muscle development; up-regulation of striated muscle development; upregulation of striated muscle development
Parent terms: is a regulation of striated muscle tissue development; is a positive regulation of muscle organ development; is a positive regulation of muscle tissue development
Regulates: positively regulates striated muscle tissue development
Child terms with annotated genes: positive regulation of skeletal muscle tissue development (22); positive regulation of cardiac muscle tissue development (2)
